# MP_IMPAIRED_OSTEOBLAST_DIFFERENTIATION

Organism: Mus musculus
Source: MSigDB 2026.2.Mm, Mammalian Phenotype Ontology

reduced ability or inability to produce skeletogenic cells that secrete osteoid, are capable of producing mineralized (hydroxyapatite) matrix, are located adjacent to or within osteoid tissue, and arise from the transformation of a preosteoblast cell

Members (22):
Suco, Sh3pxd2b, Fzd9, Dmp1, Csf1, Evc2, Il11, Gas5, Sbno2, Col1a1, Ifngr1, Runx2, Tmem119, Mmp14, Clec11a, Mtnr1a, Ifitm5, Gnptab, Irs1, Zbtb40, Ppard, Satb2

Exact source: MP:0011711
